Tapasin-ERp57 complex
Mus musculus, Gene Ontology annotations

Subunit of the MHC class I peptide loading complex (GO:0042824) (=PLC) involved in the assembly of the heavy-chain-beta2-microglobulin dimers of the MHC class I molecules that fold with eight to ten residue peptides in the endoplasmic reticulum. Required for the inhibition of the reduction of the disulfide bonds of the heavy chains and the assembly and stabilization of the PLC, suggesting it may play a structural rather than a catalytic role.

Identifier: GO:0061779
Parent terms: is a membrane protein complex; is a endoplasmic reticulum protein-containing complex; part of MHC class I peptide loading complex
Aspect: cellular component
Evidence codes: IEA electronic annotation; ISO sequence orthology

Genes annotated directly (2):
- Pdia3 (protein disulfide isomerase associated 3): part of, IEA; ISO
- Tapbp (TAP binding protein): part of, IEA; ISO
